Organism: Homo sapiens
Source: miEAA, GO Annotations indirect mature

microRNAs (293):
hsa-let-7a-5p, hsa-let-7b-5p, hsa-let-7c-5p, hsa-let-7d-5p, hsa-let-7e-5p, hsa-let-7f-5p, hsa-let-7g-5p, hsa-let-7i-5p, hsa-miR-106a-5p, hsa-miR-106b-3p, hsa-miR-106b-5p, hsa-miR-1179, hsa-miR-1207-5p, hsa-miR-1208, hsa-miR-1228-3p, hsa-miR-124-3p, hsa-miR-1247-3p, hsa-miR-1251-3p, hsa-miR-125b-5p, hsa-miR-1271-3p, hsa-miR-1273h-5p, hsa-miR-1283, hsa-miR-1289, hsa-miR-129-5p, hsa-miR-1292-3p,
hsa-miR-1304-3p, hsa-miR-136-5p, hsa-miR-143-3p, hsa-miR-146a-5p, hsa-miR-149-3p, hsa-miR-150-5p, hsa-miR-151a-3p, hsa-miR-17-5p, hsa-miR-1827, hsa-miR-186-3p, hsa-miR-187-5p, hsa-miR-188-5p, hsa-miR-1909-3p, hsa-miR-1910-3p, hsa-miR-1914-5p, hsa-miR-193b-3p, hsa-miR-197-3p, hsa-miR-1976, hsa-miR-202-3p, hsa-miR-203b-3p, hsa-miR-2054, hsa-miR-208a-5p, hsa-miR-208b-5p, hsa-miR-20a-5p, hsa-miR-20b-5p,
hsa-miR-21-5p, hsa-miR-211-3p, hsa-miR-214-5p, hsa-miR-221-3p, hsa-miR-222-3p, hsa-miR-24-3p, hsa-miR-25-5p, hsa-miR-26b-5p, hsa-miR-302a-3p, hsa-miR-302b-3p, hsa-miR-302c-3p, hsa-miR-302d-3p, hsa-miR-302e, hsa-miR-30a-5p, hsa-miR-30b-3p, hsa-miR-30b-5p, hsa-miR-30c-1-3p, hsa-miR-30c-2-3p, hsa-miR-30c-5p, hsa-miR-30d-5p, hsa-miR-30e-5p, hsa-miR-3127-5p, hsa-miR-3150a-5p, hsa-miR-3150b-5p, hsa-miR-3155a,
hsa-miR-3155b, hsa-miR-3160-3p, hsa-miR-3183, hsa-miR-3198, hsa-miR-329-3p, hsa-miR-331-3p, hsa-miR-342-3p, hsa-miR-345-3p, hsa-miR-3611, hsa-miR-3612, hsa-miR-3614-5p, hsa-miR-362-3p, hsa-miR-3622b-5p, hsa-miR-3663-5p, hsa-miR-3672, hsa-miR-3675-3p, hsa-miR-3689a-3p, hsa-miR-3689b-3p, hsa-miR-3689c, hsa-miR-369-3p, hsa-miR-372-3p, hsa-miR-373-3p, hsa-miR-374c-5p, hsa-miR-377-5p, hsa-miR-378a-5p,
hsa-miR-383-3p, hsa-miR-3929, hsa-miR-3941, hsa-miR-3973, hsa-miR-4266, hsa-miR-4270, hsa-miR-4279, hsa-miR-4294, hsa-miR-4309, hsa-miR-433-3p, hsa-miR-4441, hsa-miR-4443, hsa-miR-4458, hsa-miR-4478, hsa-miR-4487, hsa-miR-4500, hsa-miR-4503, hsa-miR-450b-3p, hsa-miR-4521, hsa-miR-4524a-3p, hsa-miR-4525, hsa-miR-4534, hsa-miR-455-3p, hsa-miR-4635, hsa-miR-4639-3p,
hsa-miR-4645-5p, hsa-miR-4649-3p, hsa-miR-4673, hsa-miR-4680-5p, hsa-miR-4684-5p, hsa-miR-4695-3p, hsa-miR-4695-5p, hsa-miR-4708-5p, hsa-miR-4713-3p, hsa-miR-4715-3p, hsa-miR-4716-3p, hsa-miR-4716-5p, hsa-miR-4722-3p, hsa-miR-4722-5p, hsa-miR-4723-3p, hsa-miR-4727-5p, hsa-miR-4728-5p, hsa-miR-4731-5p, hsa-miR-4735-5p, hsa-miR-4736, hsa-miR-4752, hsa-miR-4757-5p, hsa-miR-4763-3p, hsa-miR-4768-3p, hsa-miR-4769-3p,
hsa-miR-4770, hsa-miR-4775, hsa-miR-4779, hsa-miR-4780, hsa-miR-4781-3p, hsa-miR-4797-5p, hsa-miR-484, hsa-miR-485-5p, hsa-miR-498-5p, hsa-miR-5001-3p, hsa-miR-5007-5p, hsa-miR-500b-3p, hsa-miR-5010-5p, hsa-miR-512-3p, hsa-miR-513a-5p, hsa-miR-519d-3p, hsa-miR-520a-3p, hsa-miR-520b-3p, hsa-miR-520c-3p, hsa-miR-520d-3p, hsa-miR-520d-5p, hsa-miR-520e-3p, hsa-miR-520g-3p, hsa-miR-520g-5p, hsa-miR-520h,
hsa-miR-524-5p, hsa-miR-526b-3p, hsa-miR-541-5p, hsa-miR-548ag, hsa-miR-548ai, hsa-miR-548ba, hsa-miR-548l, hsa-miR-548v, hsa-miR-550a-3-5p, hsa-miR-550a-5p, hsa-miR-556-5p, hsa-miR-5571-5p, hsa-miR-558, hsa-miR-5580-3p, hsa-miR-5582-3p, hsa-miR-5587-5p, hsa-miR-5589-5p, hsa-miR-562, hsa-miR-5697, hsa-miR-570-5p, hsa-miR-577, hsa-miR-590-3p, hsa-miR-603, hsa-miR-6069, hsa-miR-6071,
hsa-miR-6074, hsa-miR-6086, hsa-miR-6088, hsa-miR-6131, hsa-miR-6132, hsa-miR-615-3p, hsa-miR-619-5p, hsa-miR-623, hsa-miR-638, hsa-miR-640, hsa-miR-6499-3p, hsa-miR-650, hsa-miR-6500-3p, hsa-miR-6506-5p, hsa-miR-6511a-5p, hsa-miR-6514-3p, hsa-miR-6514-5p, hsa-miR-6516-3p, hsa-miR-6516-5p, hsa-miR-655-3p, hsa-miR-658, hsa-miR-660-3p, hsa-miR-664a-3p, hsa-miR-665, hsa-miR-6722-3p,
hsa-miR-6727-3p, hsa-miR-6736-3p, hsa-miR-6744-3p, hsa-miR-6747-3p, hsa-miR-6754-5p, hsa-miR-6760-3p, hsa-miR-6769b-3p, hsa-miR-6771-3p, hsa-miR-6778-3p, hsa-miR-6779-5p, hsa-miR-6780a-5p, hsa-miR-6780b-3p, hsa-miR-6785-5p, hsa-miR-6787-3p, hsa-miR-6788-5p, hsa-miR-6790-3p, hsa-miR-6791-3p, hsa-miR-6792-5p, hsa-miR-6794-3p, hsa-miR-6794-5p, hsa-miR-6798-5p, hsa-miR-6799-5p, hsa-miR-6801-3p, hsa-miR-6801-5p, hsa-miR-6807-5p,
hsa-miR-6808-5p, hsa-miR-6810-3p, hsa-miR-6811-3p, hsa-miR-6814-5p, hsa-miR-6817-5p, hsa-miR-6821-3p, hsa-miR-6828-3p, hsa-miR-6829-3p, hsa-miR-6833-5p, hsa-miR-6836-3p, hsa-miR-6836-5p, hsa-miR-6841-3p, hsa-miR-6858-3p, hsa-miR-6864-3p, hsa-miR-6866-3p, hsa-miR-6866-5p, hsa-miR-6871-5p, hsa-miR-6878-3p, hsa-miR-6883-5p, hsa-miR-6884-5p, hsa-miR-6893-5p, hsa-miR-6894-5p, hsa-miR-7106-5p, hsa-miR-7110-3p, hsa-miR-7111-3p,
hsa-miR-7150, hsa-miR-7158-3p, hsa-miR-7160-5p, hsa-miR-7162-3p, hsa-miR-769-3p, hsa-miR-7702, hsa-miR-7847-3p, hsa-miR-7977, hsa-miR-8055, hsa-miR-8082, hsa-miR-8485, hsa-miR-887-5p, hsa-miR-890, hsa-miR-9-5p, hsa-miR-93-5p, hsa-miR-940, hsa-miR-98-5p, hsa-miR-99a-5p

microRNA set: 4 iron, 4 sulfur cluster binding (GO:0051539)
